Compound: Balsalazide Disodium
Species: Homo sapiens
Database: DSigDB
Evidence: approved drug, PubChem bioassay activity

Targets (3):
- ALOX5 (arachidonate 5-lipoxygenase)
- PTGS2 (prostaglandin-endoperoxide synthase 2)
- PTGS1 (prostaglandin-endoperoxide synthase 1)
